familial focal epilepsy with variable foci 1
Caenorhabditis elegans, Alliance of Genome Resources disease annotations

A familial focal epilepsy with variable foci that is characterized by focal seizures arising from different cortical regions in different family members and that has material basis in heterozygous mutation in the DEPDC5 gene on chromosome 22q12.

Identifier: DOID:0081421
Synonyms: FFEVF1; partial epilepsy with variable foci
Parent terms: is a familial focal epilepsy with variable foci
Evidence codes: IEA electronic annotation

Associated genes (1):
- depd-5 (DEP domain-containing protein): implicated via orthology, IEA based on DEPDC5 (Hsa), Iml1 (Dme)
